histone H3K18ub reader activity
Bos taurus, Gene Ontology annotations

A histone reader that recognizes a histone H3 ubiquitinated at lysine 18.

Identifier: GO:0140254
Parent terms: is a histone H3 reader activity
Aspect: molecular function
Evidence codes: ISS sequence or structural similarity

Genes annotated directly (1):
- DNMT1 (DNA methyltransferase 1): enables, ISS
